Organism: Homo sapiens
Source: Enrichr library Jensen COMPARTMENTS
Set type: proteins located in a subcellular compartment
Resource: http://compartments.jensenlab.org/

Genes (141):
ABRA, ACOT1, ACTN4, ADCY1, AGRN, ALB, ALPP, AMOTL1, AMPD2, ANGPT1, ANGPTL3, APLNR, ARL4C, BCAR1, BEST3, CABIN1, CAD, CBX8, CD2AP, CD80, CER1, COL4A4, COMP, CRB2, CTTN,
DEF6, DNAJC22, DNM2, DNM3, EGLN3, EZR, F13A1, FLT1, FOXD1, FYN, G3BP2, GLA, GLCCI1, GLUL, GUSB, HMGCS1, HSA-MIR-193A-3P, HSPG2, IDS, IGSF5, ILK, IQCJ-SCHIP1, KANK2, KCTD7, KDR,
KIF22, KIRREL1, KIRREL2, KIRREL3, KRT27, LAMA5, LAMB1, LAMB2, LAX1, LMX1B, LRRC7, MAMLD1, MATK, MEP1A, MEP1B, MICAL1, MKKS, MYH9, NAA15, NCK1, NDST1, NEBL, NES, NHERF2, NMT1,
NPHS1, NPHS2, NUB1, NUP107, NUP133, OPRK1, P4HTM, PAX2, PAXIP1, PDHX, PDLIM2, PDPN, PLA2R1, PLEKHH2, PMP2, PODXL, PODXL2, PTPN12, PTPN14, PTPRO, PTPRU, RABGEF1, RALGPS1, RAN, RAPGEF2,
REN, RHOA, RHPN1, ROBO2, SCHIP1, SDF2, SEMA3A, SEMA3G, SH3GL1, SH3GL2, SH3GL3, SH3KBP1, SLC1A4, SLC7A3, SLIT2, SLIT3, SMURF1, SOSTDC1, SRGAP1, STMN4, STOM, SUCO, SULT1B1, SYNPO, TAGLN,
TEK, TGFB1, TGM2, TJP1, TMEM245, TMEM37, TNS2, TRPC6, TRPM6, UBR4, VCL, VEGFA, WDR73, WNT11, WT1, XDH

Set: Podocyte foot
